Cell type: Macrophages, Multiple tissues
Species: Homo sapiens
Database: singleCellBase
Subtypes: Macrophage; Perivascular macrophages; Phagocytic macrophages
Papers: Single-cell RNA sequencing reveals the heterogeneity of liver-resident immune cells in Human | A Human cell atlas of fetal gene expression
Tissue: Multiple tissues

Markers, PMID 32351704 (13):
SELENOP, MRC1, LGMN, APOE, FABP5, CD5L, SLC40A1, MARCO, HMOX1, APOC1, FTL, FABP4, NUPR1

Markers, PMID 33184181 (4):
- COLEC12 (collectin subfamily member 12)
- F13A1 (coagulation factor XIII A chain)
- LYVE1 (lymphatic vessel endothelial hyaluronan receptor 1)
- RNASE1 (ribonuclease A family member 1, pancreatic)

Markers, PMID 33184181 (3):
CD5L TIMD4 VCAM1
